Set: bipolar disorder
Species: Homo sapiens
Database: Harmonizome dataset GWASdb SNP-Disease Associations
Description: A major affective disorder marked by severe mood swings (manic or major depressive episodes) and a tendency to remission and recurrence.. A major affective disorder marked by severe mood swings (manic or major depressive episodes) and a tendency to remission and recurrence (MeSH). (Experimental Factor Ontology, EFO_0000289)
Link: http://jjwanglab.org/gwasdb/gwasdb2/gwasdb2/go_trait/DOID:3312
Set type: disease
Association: gene-disease associations by manual GWAS curation
Measurement: genetic association by data aggregation from genome-wide association and other genetic association studies

Genes (1965):
WNT16, FAM3C, ASIC2, TRIM26, ITIH3, MIR137HG, LMAN2L, ANK3, MAD1L1, CPED1, NCAN, CNNM2, SDCCAG8, SYNE1, CACNA1C, GNL3, POLR1H, PALB2, TSNARE1, LOC100128714, AS3MT, NT5C2, MRM2, BTN3A2, DGKH,
INTS7, FBLN1, MYO5B, LOC285819, ABI3BP, BTN2A1, ITIH1, TENM4, CACNB2, CSMD1, LOC100507195, ADAMTS16, GPC6, CADM2, VWA8, EGFR, MCTP1, PRSS35, TRANK1, DPY19L3, PBRM1, MUCL3, TCF4, TOP6BL, CNTNAP2,
NFIA, SPCS1, GLT8D1, NEK7, PHF8, NEK4, PHF7, MACROD2, MGAT4A, NALCN, RERE, DOK5, RBMS3, LOC100507564, BRD2, SPTLC1, PALS2, TSPAN8, B3GALT5, LAMP3, NCKAP5, NUMB, DIPK1A, TRAIP, SLC4A4,
LRRTM4, ADAM19, SLC35F4, PGPEP1, CTSF, BPI, CAMKMT, CDC25B, TMEM132C, CACNB3, KCNMB2, TLE4, DMTF1, CGNL1, SAA2, GOLGA3, TMEM243, MUC22, FAM151B, PDLIM3, LINC00578, ANKS1B, ZNF490, HNRNPC, KIF21B,
RFX2, ADAMTS9-AS2, CMTM8, GRIK5, ADAMTS18, ATP8B3, SGO1, TDRD9, EFNA5, PRKAG2, DPP10, MYO18B, GPM6A, PPP2R2B, ZFYVE16, LINC02694, GABRB1, TMCC3, IFT88, MSRA, GARNL3, NLRC5, PAQR5, ABCD1, FOXO6,
RASIP1, CRACDL, ST3GAL1, VAT1L, SORBS1, CDKN1A, NKAIN2, ITPR2, LINC00113, PTPRG, RPL5, RBFOX1, GDA, VPS13C, EPS15L1, BRWD1, CAMK2D, PRSS3, KIAA1549L, NPAS3, CACNA2D3, POLR1D, MYOM3, FTO, SMARCAD1,
COL4A2, ATP6V1B2, SEMA3A, NTM, MRTFA, NFIX, TMCC1, PDE3A, ATP8A2, CTSH, NALF1, FSTL4, FHIP1B, FNDC3B, RASSF4, ABCA1, FRMD3, BASP1-AS1, ZMIZ1, AUTS2, CACNA2D1, DMD, NGF, GRIK1, SNORC,
KAT2B, ADAMTS14, GALM, ENTREP1, TMEM63C, KMT2A, TTC39B, CELF5, ZZEF1, DLC1, ZNF385D, KIF5B, HECW2, CNTN6, RALBP1, TACC1, RGS6, MARCHF5, CRYBB1, C15orf32, COL28A1, SIAE, LPP, ERC2, CRBN,
ADAMTS6, NTRK3, SVEP1, PRKCH, NCOA5, MAGI1, CREG1, FGD2, CNTN4, MCTP2, INPP4A, GARRE1, NREP, PRPF3, CTNND2, BCAS1, GRIN2A, MCC, SNX8, TTL, RNPEPL1, CLEC17A, KDM4C, NEURL1, ABLIM1,
CAPN13, WDR37, EML6, SETD4, LINC02906, COMMD10, HDAC4, FAT4, ZNF804A, HYCC1, MYOM2, DOCK6, WSCD2, PTPRN2, TCF7L1, RGS5, SPACA6, ATL2, MAPK10, PTBP2, LINC00558, KCNS1, NCAM1, SNTB1, WHRN,
CNTN1, PCBP3, LRRC7, VRK2, PRKCE, FHOD3, FANCL, TRDN, DYSF, RIN3, SEZ6L, MYO16, UOX, SNAP91, GRIK2, ADAMTS19, WWC3, LOC100133207, DTNA, CACNA1D, KIAA1549, NCAM2, FUT9, BCAP31, MMP20,
VIPR1, ITGBL1, CACNA2D4, MAGI2, CYFIP2, GABRG1, ZMAT4, FRMD6, USH2A, SORCS2, LNX2, POU2F3, FBLN2, TRPC6, ADRA1B, CTNNA3, ADGRL3, LINC03033, STK4, ANK2, CYP4Z2P, RBM20, SBF2, NCR2, COL2A1,
SH3PXD2A, DENND1A, FOCAD, SDK1, DENND5B, ANXA10, BTRC, CENPO, ARL15, PID1, TOX2, SPRED2, SYN2, SLC28A3, PLCG2, STX18, FHIT, AGBL4, ITPRIP, MYO5A, PTPRD, RADIL, TOM1L1, GAS7, TRAM2,
CCDC148, RYR3, PRKAB1, GRAP2, CCSER1, JAZF1, SEMA4A, DNAAF9, ARHGEF10, SFI1, SDC2, ARAP3, SEMA6A, PPM1H, FRY, DLX6-AS1, MGMT, ATXN7, ZNF716, SLC67A2, TRPC7, DGKI, SPON1, MACROD1, ROR1,
GABARAPL1, PEPD, AMPH, MYOF, CRIM1, CAMK1D, SLC1A2, CLSPN, LDLRAD3, WRN, TMEM233, TCERG1L, SLC24A3, CNTNAP5, CUL5, ENTPD5, CCNH, FGF14, ATXN1, WBP2NL, VTI1A, SEPTIN3, SCARA5, PAQR8, IRF2,
GABRR2, DAB1, TMEM132D, PDZD8, SATB1, GRM1, MIR100HG, PDE4B, DRAM2, PDE10A, CELF4, KYNU, CDH4, MYL2, ZC3H18, TMPRSS4, PRKCQ, WWOX, FANK1, LOC100132330, CYP4B1, VGLL4, SLC28A1, GRHL2, NID1,
GMDS, DNAH9, EPHB1, COP1, TBC1D15, IMPG1, COL11A1, BTBD16, CMIP, STMN4, ATP10A, LRRIQ1, COL13A1, MYL1, BTAF1, ITGA9, PRIM2, NAV3, NAGA, NOS1AP, UST, USP34, ANKLE2, LOC100505853, SMAD5,
OTC, SPATA8, THTPA, MPZL2, COL19A1, RFTN1, PABPC4L, KIF5A, PPFIBP2, FUT4, PKIA, TBCD, MGAT5, SYNPR, ST18, BBS4, PDZD2, SERPINB11, EYA4, SGCZ, LRRC4C, GUCY1B2, IGF1, CATSPERB, CDH13,
CYP3A43, RANBP3, MED26, BIVM, PCMTD2, ZGRF1, CARS2, SLC3A1, SCN8A, LRP8, DNM1L, PTPRT, PRICKLE1, LTAP1, GFRA1, UBAP2L, FER, NAALADL2, ATP8B4, SLC12A8, PALLD, NRG3, SPTBN1, CFAP299, TMEM268,
ADNP2, PLA2G4C, STK32B, INSIG2, BCL11A, HNRNPLL, MGAM, FRMPD4, UNC80, PCIF1, GUCY1B1, ASTN2, FMNL2, CLMN, PTER, LOC100288974, IRAK2, ATP6V0A4, CDS2, TTLL6, HACD2, MPRIP, LOC100288728, ARHGAP22, ABHD16A,
SORL1, FRAS1, CUX1, LY75, DGKB, PDE4D, RGS17, PPP2R2A, WIPI2, BIVM-ERCC5, PCOLCE2, MYH11, DCC, SCUBE1, TMEM51, ACTR3B, PCDH15, PIGT, TSPAN18, ZNF195, FAM13A, SLAIN1, KCNG4, KIAA1671, ADPGK,
ADAMTS17, IGSF5, NSMCE1, DDX60L, TRIM9, PSD3, ARHGEF26-AS1, KCNMA1, SLC14A2, FBXL17, APOOL, PIWIL4, LMNTD1, MAGEL2, DECR1, ABTB2, MAMDC2, GTF2A1, KDM5B, DSCAML1, MTR, RAPGEF4, PTPRU, KCND2, PMFBP1,
MAGOH, CTNNA2, SMYD3, ZFYVE28, ADAMTS2, DDX27, RASA3, SDHAF3, SLC47A2, STARD13, RGS3, HDAC9, SLIT3, IRAG1, PCLO, CLDN10, LOC100129027, ZNFX1, SH3KBP1, CDKAL1, COX20, SIL1, GREM2, MEP1B, NRXN1,
LARS1, ADGRD2, SLC38A10, PPFIBP1, PES1, RNASET2, VPS13A, DTHD1, SLC35A5, FER1L6, CTIF, AKAP1, GLRX3, RNF144B, RRP1, LMO3, KANK1, GOT1, DAPK1, SPP2, SLC39A11, SUPV3L1, TNR, TSHR, PSMD14,
PDE7B, TAB2, DLG2, EFHC1, KCNQ3, FAM107B, DPYD, KDM3B, MAPKAP1, TPRG1, EDNRB, KYAT3, CDC42BPB, LRP1B, PLD1, ERMAP, SHOC1, CCDC25, SMIM21, DIS3L2, TF, ESRRG, CNGA3, ATP4B, TMEM108,
ISM1, ZCCHC2, FAM81A, MYO7B, KDM1B, POLR1HASP, CNTN3, SLC38A1, NUBPL, PRKG1, TWF1, SSPOP, OR4K13, TRPV2, DOK6, DSCAM, RPRD1B, AKAP13, HPGDS, LARS2, TRIM67, JAZF1-AS1, OLA1, GALNT10, PTGIS,
CARTPT, BBS7, PDGFB, TTLL9, MEST, SHLD1, CPXM2, ZNF37A, RASD2, OR52E2, KDR, RAB3C, PLSCR4, PKNOX2, CERCAM, NR3C2, PAX5, NTRK2, EEPD1, FAM171A1, SYT2, LTBP2, ANKFN1, TMEM156, QKI,
HS3ST4, TIAM2, LOC100506082, SAMD5, SLC22A15, SERINC5, SACS, B3GAT2, NRXN3, MEGF6, EXO1, OVCH1, SCLY, MAOB, SULF2, SP2, XRCC4, FFAR4, INTS9, WDR11, LIMCH1, MALRD1, DDX4, CXCR1, PHACTR2,
HPN, ROBO2, LOC100506457, ERCC6, PIAS1, KDM4B, TNFRSF10D, PREPL, UNC13A, VAMP4, ENOX1, ZNF638, SLC25A21, CD93, GALNT18, PRKCZ, PLCB1, ACAD10, LCP1, MSRB3, ROBO1, LOC100505938, PDZRN4, LOC100506985, ADGRG5,
SPATA17, ZC3H12C, ZC3H12D, WASHC4, CWC27, AKAP3, FAM124A, SH3GLB1, MND1, ABTB3, TMEM131L, FRMD4A, NT5C1A, FLJ32955, TTC7A, LHFPL2, ARMH4, ZFHX2, LOC284837, TNC, ADAM12, RIN2, LOC100505841, CDH23, TMEM267,
QPCT, SMAD5-AS1, GNAQ, NEIL3, GUCA1C, RAB38, CRPPA, CFAP69, MDGA1, SMG1, VWC2, PLXDC2, AOAH, TPM3, SPOCK1, FAM178B, HECW1, GLCCI1, FOXK1, HK2, SEMA6D, FLRT2, SGMS1, LRFN2, PINX1,
PMEL, PKP4, TRIM8, KIAA1217, GABRB2, CHST11, CA10, PRDM5, SHISAL2B, TMEFF2, DVL2, MIR99AHG, SESN3, KLHL32, ATG3, TRPC5, QPCTL, JADE2, PLA2G4A, RBSN, PRDM11, AFM, INPP4B, SYT9, PHF1,
MCPH1, EHD2, EPYC, FARP1, CFTR, PDRG1, SLC4A11, LIMS2, KCNIP4, MTMR4, PPP1R21, FLJ21408, SREK1IP1, MYLK, EIF4G2, GOT2, LINC00583, LOC388210, HSF5, IQGAP2, TPRG1L, FMN1, NKAIN3, ULK4, TBXAS1,
ADARB2, IL21R, HMCN1, BMS1, TIAM1, LOC100506532, ZNF365, CTU2, PXDNL, NFIB, AMIGO2, TENM2, CALCR, RCAN3, REST, KCNK10, SGIP1, CHFR, SIM2, SOHLH2, RNLS, BSN, IL17B, GATA4, SYNGAP1,
BFSP1, CNTN5, ZC3HAV1, TAOK2, DNAH5, ARFGEF3, HPS1, VEPH1, VWA5B1, RORA, NXN, GBP4, SYN3, RLIG1, FOXP1, ZNF804B, MYOM1, SIPA1L1, NLRP8, AKAP6, FAM171B, GRM8, CCDC102B, SEMA5A, SNHG29,
KIFC1, L3MBTL4, TTC8, GLIS3, PAIP2B, RSPO4, RNF7, ZNF749, PPP1R16B, CPEB2, PLD5, LOC440040, LINC01559, SCAF4, ADGRB3, CPN1, CARS1, PRPF40A, FPR3, STX8, SSTR2, KCND3, LOC646730, RNF152, ARFGAP2,
TARBP1, THY1, LRRN2, LINC00473, PLCH1, CHRNB3, UNC13C, PTPRB, PHLDB2, ELAC2, KLHL41, SEMA3D, DNAH17, FCER2, HEATR1, GNPTAB, TACC3, SLBP, DCBLD1, LAMA3, HNRNPM, PNPLA1, CAGE1, SPATA6, ABCC1,
MYO10, IL11, SLC24A2, AKAIN1, LSAMP, DNM1, BBS5, RGS7, CDIN1, TMEM117, MIR9-2HG, FPGT-TNNI3K, MYSM1, NBEA, CRADD, FGD5, MEX3A, ATP2B1, ODAM, PDGFRL, BCAT1, LOC284009, KC6, TMEM129, UNC13B,
ALB, MAML3, CHRM5, BOD1L1, LINC00299, KCNK1, BICD1, CHPT1, NRG1, FLJ45872, HMGCLL1, MGLL, EML5, PCSK5, DOC2A, LOC440600, MANBA, UNQ6494, TEX41, TTC12, ITPA, FMOD, SLC35F3, GALNT17, METTL16,
BAZ1A, ACADL, NCSTN, INKA2, ACOXL, GRM3, TRHR, DOCK2, CCDC7, SKAP1, ATXN7L1, CD226, LINC01554, CSN3, PRDM14, GATA3, PLPP1, GUCY1A2, AMMECR1L, NPFFR1, SAMD12-AS1, SUMF1, ZBED5, ZNF440, ATRNL1,
LOC100288336, LZTS2, CD34, SLC8B1, TPCN1, NAP1L4, AOX2P, LOC100506289, ASAP1, NR2C2, TMOD4, NPHP4, COL6A6, RAC1, CORO2A, NSMCE2, RAB11FIP4, ASNS, BZW1, TC2N, ESR2, DYNC1I2, PHLDB3, PRIMA1, TTC9,
NXPH2, SEPTIN4, GABRA5, IGF2R, TVP23A, ANO6, PSG9, DENND5A, FAT2, HOXA3, SLC44A5, ACTN1, SCOC, HLA-F-AS1, RAP1GAP, GAD2, RAF1, HTRA1, POU1F1, RORC, LOC100506188, CADPS, GNAI1, SPATA16, RALGPS2,
ITPR3, F13A1, TSHZ3, CSTPP1, KCNN1, INCENP, C2orf69, MARCHF1, GPC5, AGBL1, C9orf153, CLSTN2, SLC7A9, MECOM, THSD4, LATS2, NEK10, TMEM41B, DNAH6, FSIP1, MTUS1, TRPV1, RFWD3, GRID1, NR5A2,
FBXO38, TRDMT1, PPM1E, VAV3, DSP, PRKG2, GRID2, CHMP2B, PAX7, NETO1, TAFA2, COQ8A, SLC6A7, ACADSB, CNBD1, KIF16B, MDN1, PHF10, LOC100288798, ZDHHC21, KIAA0408, COX6B1, ZBTB16, PTPN14, MAP10,
CCL15, STEAP3, CACNG1, ITGB1, GALNT16, LOC284080, EYS, FGD4, LINC00525, CGA, MCF2L2, LOC100128993, JAK1, MYO18A, ANO4, INO80E, SELE, STK36, DOCK9, CDC42BPA, GRIN2B, EIF2B1, NUP98, TCF15, BCKDHB,
CNIH1, KITLG, MPPED2, TBC1D32, ECHDC1, SLC16A4, ZSCAN32, ARHGAP26, SOBP, CLYBL, QTGAL, ZNF488, NCMAP, RAI14, BRSK2, RLBP1, TENT4A, SLC25A12, TSC22D1, FCHSD2, LUZP2, TEX14, LOC100630923, HHAT, ACOT6,
TRPM3, BMP5, BDH1, HLCS, CAND1, MAP9, THSD7B, EMID1, NUDT1, ARG1, MYO9B, MNDA, PIK3C2G, SPATS2L, RFC3, TNNT3, PLVAP, TET3, SLC9A9, SCIN, SNAP25, TNIK, MGAT5B, TMEM219, LOC100506159,
GMPS, CTTNBP2, PRKRIP1, BACH2, ZBTB9, GAS2, SPART, TMEM135, PARD3B, CASC15, EBAG9, ANKRD28, NUGGC, CEP290, SLC37A2, HINT1, FGGY, FANCI, FIRRM, KCTD16, KCNAB1, COA6, BMP6, UBE2QL1, KCNS3,
ATP2C2, VCAM1, LRMDA, SUMO4, SCYL3, BCL6, ACACB, RAD51C, PIEZO2, DOCK5, RNF146, STK24, TAF1L, ANTXRL, SLC66A1, TRIM40, STEAP4, LRRC75A, CCDC125, SLC25A36, RHBDD1, RPSAP52, IL4R, TSHZ2, GRM7,
SUSD1, PLAGL1, MED23, LASP1, CCDC180, KNG1, SHC3, GABRG3, ADAM29, ALDH1L2, STIMATE-MUSTN1, CSGALNACT1, CPLX2, HYLS1, SOX5, CPPED1, PTGFRN, USP24, IGSF21, EPHB2, ZNRF1, NSUN7, DKK2, CAP2, TMEM26,
ARHGAP8, LOC401324, LOC286370, EDA, RDX, KAT6B, GFRAL, ZNF385B, KCNJ3, MAPRE1, CDH12, KANK4, TAFA1, TNFAIP8, LOC100506860, CDK14, CCN4, PRDM16, RAB20, SFSWAP, TRIM10, IRF8, CLASP1, FAM194C, ORAI2,
C1orf87, SLC5A7, CELSR1, PITRM1, FABP12, KBTBD8, NFX1, CNNM1, ADAMTSL3, MICU3, RASSF2, BIN1, KATNAL1, PLEKHA1, LAMA4, DNASE1, STK39, TPCN2, TRIM66, GLT1D1, APAF1, RAPGEF1, STARD9, LHFPL5, ZNF516,
NEB, GLI3, MFSD12, HRH1, TYW5, CDS1, LGALS9, SHISA9, HEBP2, SLC22A8, TLR6, SLC29A4, LIMD1, TNK1, TRIM6, TNS2, MAP4K5, ASIC1, SLC19A4P, CAV2, CENPU, CYP2C18, RSPO2, PKHD1, CACNA1A,
SPNS3, SART3, POU6F1, ANKRD44, MYLK3, EPB41L3, CAPS2, FAM241A, FARSB, ADAMTSL1, IGFL2, RIF1, SOD2, ZNF264, CAMTA1, EXT2, ABLIM2, KLRF2, DDX20, LOC441666, SLC22A3, A1CF, LSP1, DDB2, IL1RAP,
TDP2, LMNA, MOXD1, CDCA8, CTXN3, DDAH1, SGCD, ME2, NAV2, LOC100133286, CDK2, SLC35D4, LINC02817, MEP1A, TSEN15, OSBPL6, ATL1, IMMP2L, ZNF354B, TTC27, SHANK2, CISD2, MYH15, PTPN3, ANKRD33B,
FIGNL2, NPAS2, RNF25, FSTL5, GDAP2, ZHX2, NLRP5, MTMR14, SLC9B2, HGF, HERC4, LRIG1, CD86, RDH10, EXOC2, TGFBR3, PAMR1, ITGA8, RMST, PLIN4, AK5, HIVEP2, NCK2, HS6ST3, REC114,
MTREX, PLEKHA5, SELL, AHCTF1, GNG7, CNTNAP4, COBL, ME1, MS4A15, DLGAP1, CLUL1, USP2, FOLH1, MGST2, LINC00593, FOXP2, WDR27, UTP20, ITGA6, SLIT2, PACSIN3, SPOCK3, CCL28, PLOD2, TTLL11,
CHRM3, MICU1, ANKRD27, INSC, ITIH4, ARF1, HELT, SH3PXD2B, CYP1B1-AS1, GTF2H3, TRAP1, SHISA6, CDHR1, CSMD2, ARK2C, FRMD5, LVRN, ABCA13, LOC285627, XKR4, SLCO3A1, FHDC1, SGCG, GPR156, ANKRD26P1,
CEMIP, TUBA8, TTC29, LOC285692, HMGN4, ABCB1, E2F3, THEMIS, OSER1, TTC41P, PCARE, OXR1, IL38, CLIC5, FOXN3, SYT6, ADD2, MEIS2, PREP, MIR3667HG, GRIA3, THSD7A, SGPP2, OR51B5, BBOX1,
LOC283693, TRIM15, CYP2C19, DYNC2H1, UBE2D3, TAFA4, NFATC1, UMODL1, TIMM17A, PSG11, LHFPL6, SYNPO2, LDLRAD4, MVB12B, BORCS5, DOCK1, IL36B, ZFP2, TRMT9B, ARHGAP12, CAV1, EMP1, PLEKHA7, CARMIL1, MACROH2A2,
PLCD4, NTN4, TNFAIP6, C2CD5, LAPTM4B, TRIM35, USP37, ADCY2, MAML2, CNOT9, DDRGK1, ZNF142, DEFB131A, DNM3, IFT140, CERS6, FAM110C, ADGRB1, LOC441204, AP3S2, KIAA0825, ARSB, DAAM1, PLPPR5, PDE1C,
CTCFL, FBXW7, C16orf96, STXBP6, DCHS1, COL4A4, SP110, OTX2-AS1, TP53RK, SRPK1, LEKR1, FBL, SV2C, FBXO25, MYH8, DOCK4, SEMA4D, DELEC1, SCGB2B3P, SLC9A2, ZNF815P, BICDL1, TTC32, DOCK8, SYNE2,
RELN, JHY, MAP3K5, SYCP1, UPK1A, OR1D2, DAG1, RYR2, CHRM2, MYH13, PAG1, TNFRSF11B, CTBP2, ZNF385C, LOC284395, GBP2, MYLK-AS1, GBP7, HSD17B12, DEPTOR, KCNQ1, FAM135B, UBOX5, HOXA4, PDGFC,
MAPKAPK2, CDK10, EBF3, GABRB3, PARVA, CGRRF1, TBC1D4, CORIN, PBK, CADPS2, ZFR2, LRP5L, BTBD9, CRYL1, MYOC, RXRG, OPRK1, PLXNA4, SPTLC2, PSG4, DMRT3, KIF13A, XCL1, LOXHD1, CMTM6,
PTH, MAP3K20-AS1, PGBD1, HNRNPA1L2, VIL1, CCNI, HJURP, AQP9, VIP, PEBP4, BLTP3A, ABHD10, ZDHHC14, ETNK2, ITGAV, SLC29A3, FYCO1, TTC6, ACSL1, SNRPA1, PALM2AKAP2, KLF12, RARRES1, SERPINE2, PHLDB1,
HELZ, DOCK3, STK40, SNX10, SCD5, AAK1, CCDC80, KCNB1, HAT1, APOBEC2, HAUS1, CRABP1, RMDN2, RIMS2, SEPTIN7P9, IQGAP3, ZFHX3, GARIN1B, DYRK1B, EXTL1, LNX1, DMGDH, MEPE, S1PR2, RAB35,
SRI, SLCO5A1, SGPP1, NCALD, IL36RN, LPA, OCA2, FLJ40288, KIAA0319, FAM180A, ERCC6L2-AS1, OC90, PER3, SCP2, STYK1, SLC9B1, NFYA, ANKS1A, HELB, APH1B, CHD6, XXYLT1, LRRC66, FKBP4, ST6GAL2,
PRKD3, SMOC2, DPF2, ZSCAN31, KCNJ6, CPNE8, TXNRD2, TNFRSF10B, COL23A1, ARNT2, PLCZ1, LOC100128276, LDB2, APBA1, MED12L, HAX1, RAD18, AKAP7, SLC2A13, TBC1D3P5, ADAMTS12, CR2, CCDC60, ALDH1L1, AGAP1,
FTCDNL1, LINGO2, RBM15, KANSL1L, URGCP, DPYSL2, RNF13, ASZ1, GARIN5B, CYTH4, LSMEM1, NCOR2, MAP1LC3B, NCOA7, OPCML, ALPK1, HSDL2, SOAT1, ELMO1, PLEKHH2, BANK1, FAAH, PHYH, TRAPPC10, SLC23A2,
SYNJ1, STAB1, SLC8A1, MEAK7, MTSS1, PRKCB, GRXCR1, ZC3H6, CFAP263, FLJ33581, C5, RNF123, TFEB, MLF1, ADAMTS5, PRDM2, DHX29, LMBRD1, FAT3, P2RY14, PTCHD4, DACH1, THRB, MYRFL, LAMB1,
LOC646813, MYPN, TSPOAP1, LOC339862, SMAP1, TANC1, TRIM63, GCK, TMPRSS2, GZF1, LINC01550, MINDY4, MTCL1, LIMA1, ADCY10, AFF3, TAF2, PIP4K2A, CTAGE1, PCYOX1L, ART1, CECR2, SPAG16, SCTR, MTHFSD,
PROKR2, TAGLN3, ARHGAP28, RAB5B, OSBPL3, ZIK1, EHMT1, ZNF841, SORBS2, MTHFD1L, DIP2C, SGSH, SNED1, SPAG1, TTLL7, POLR2B, MXI1, LOC286359, SYCP3, ATG7, MAP3K9, UBE2Z, CHN2, KLB, CMSS1,
PKD1L3, NELL2, FOXL2, PDE11A, PPP1R12A, UTRN, ELFN2, TNNI3K, TRIM41, GLP2R, LOC256374, CPNE4, ANO7, TMEM181, RIOK1, SH3BP1, HERC5, FREM1, FSHR, ARHGEF28, CXCL8, DAP, RAP1GAP2, MAPK8IP3, DAPP1,
CIZ1, ZNF550, PTPRM, KIF1A, RCBTB1, SQOR, KCNQ5, DTNB, PTPRJ, KRTAP22-1, LRP4, FLNB, CELF2, PMS1, NCEH1, GABBR2, LCTL, ELP1, TCHP, CREB5, SENP7, CD55, SLC30A1, ANGPTL1, GBP1,
LRRC3B, ESRRB, MBP, TCF12, ANXA13, NRIP2, SNF8, C6orf118, GLB1, PDE8B, LOC254896, POLG, RNF43, LOC100506869, SMCHD1, RHBDL2, BMPR1A, BRI3BP, FRMD4B, ACSM5, P2RY12, CCDC40, ADGRF5, CLEC2A, DOP1B,
HMGXB4, ROR2, EXOSC7, SLC9A1, CHRNA4, BAZ2B, STAB2, CSNK1E, YKT6, ATE1, TEK, ATRN, GPR87, MAN2A1, CCDC8, PTCH1, COLEC12, GABRR3, ALOX12B, GIPC1, ELF5, HLTF, TMEM167A, MALT1, CDX1,
CYP4F2, OSTF1, PRKN, FBXO10, DCAF17, FTSJ3, PSMC5, ZNF37BP, RREB1, SNX4, KERA, IQCH, NAT10, FSD2, SETBP1, PTPN6, OIT3, FBXO5, FSTL1, IGF1R, GYG1, NFATC2, JAKMIP1, ME3, BASP1,
FAM162B, EEFSEC, OTUD3, STARD4, TCTA, LINC01630, MIGA1, DEDD, MYT1L, NCOA1, NEK11, TULP4, MMP9, C2CD2, ARMC9, SACM1L, CACNA1S, PIK3CB, FAM114A1, ZNF304, ARL1, DOCK10, CPNE3, IBTK, FBN1,
SSR1, ELSPBP1, EFCAB11, IGFBP7, RHBDF2, NCKAP1L, MYH4, DPYS, METTL24, CSMD3, MCM9, LOC100131635, ZNF778, AMTN, BABAM2
